CMC2
Homo sapiens, miEAA, NPInter precursor

microRNAs (5):
hsa-mir-30c-1, hsa-mir-148b, hsa-mir-6807, hsa-mir-411, hsa-mir-148a
